Organism: Homo sapiens
Source: MSigDB 2026.2.Hs, Human Phenotype Ontology

Members (7):
KIT, NF1, PDGFRA, SDHA, SDHB, SDHC, SDHD

Set: HP_GASTROINTESTINAL_STROMA_TUMOR
Gastrointestinal stroma tumor
Exact source: HP:0100723
